microRNA set: circ-SHKBP1
Species: Homo sapiens
Database: miEAA, NPInter mature

microRNAs (2):
- hsa-miR-379-3p
- hsa-miR-544a
